Bacillus thuringiensis serovar kurstaki: curated Gene Ontology annotations
Source: UniProt-GOA
Evidence codes: IDA direct assay; IMP mutant phenotype; IPI physical interaction

RNA binding (molecular function, GO:0003723)
- toxN (Endoribonuclease ToxN): enables, IDA PMID:23267117

RNA endonuclease activity (molecular function, GO:0004521)
- toxN: enables, IDA PMID:23267117

protein binding (molecular function, GO:0005515)
- cry1Aa (Pesticidal crystal protein Cry1Aa): enables, IPI with UniProtKB:Q9XY09 PMID:19740106

plasmid maintenance (biological process, GO:0006276)
- toxN: involved in, IMP PMID:23267117
